GO term: protein targeting to membrane
Species: Rattus norvegicus
Database: Gene Ontology annotations
Description: The process of directing proteins towards a membrane, usually using signals contained within the protein.
Identifier: GO:0006612
Synonyms: protein membrane targeting; protein-membrane targeting
Parent terms: is a protein targeting; is a establishment of protein localization to membrane
Child terms with annotated genes: cotranslational protein targeting to membrane (22); post-translational protein targeting to endoplasmic reticulum membrane (18)
Aspect: biological process
Evidence codes: IBA biological aspect of ancestor; IDA direct assay; IEA electronic annotation; IMP mutant phenotype; ISO sequence orthology; ISS sequence or structural similarity

Genes annotated directly (21):
- Rab3ip (RAB3A interacting protein): involved in, IEA; ISO
- Micall1 (MICAL-like 1): involved in, ISS; ISO
- Cacng2 (calcium voltage-gated channel auxiliary subunit gamma 2): involved in, IDA PMID:17986442
- Pard3 (par-3 family cell polarity regulator): involved in, IDA PMID:18550519
- Chm (CHM Rab escort protein): involved in, ISS; IBA; ISO
- Rabgef1 (RAB guanine nucleotide exchange factor 1): involved in, IEA; ISO
- Rtp3 (receptor (chemosensory) transporter protein 3): involved in, IBA; ISO
- Chml (CHM like Rab escort protein): involved in, IBA; IEA
- Cacnb1 (calcium voltage-gated channel auxiliary subunit beta 1): acts upstream of or within, ISO
- Ncf1 (neutrophil cytosolic factor 1): involved in, IEA; ISO
- Aqp11 (aquaporin 11): involved in, ISS; ISO
- Yif1b (Yip1 interacting factor homolog B, membrane trafficking protein): involved in, ISS; ISO
- Adora1 (adenosine A1 receptor): involved in, IMP PMID:19879903
- Large1 (LARGE xylosyl- and glucuronyltransferase 1): acts upstream of or within, ISO
- Pikfyve (phosphoinositide kinase, FYVE-type zinc finger containing): involved in, ISO
- Ankrd13c (ankyrin repeat domain 13C): involved in, IBA; IEA; ISO
- Rtp4 (receptor (chemosensory) transporter protein 4): involved in, ISO
- Oga (O-GlcNAcase): involved in, IMP PMID:16000877
- Cwh43 (cell wall biogenesis 43 C-terminal homolog): acts upstream of or within, ISO
- Myo1c (myosin 1C): involved in, ISO
- Stx2 (syntaxin 2): involved in, IDA PMID:10564647

Genes annotated directly: involved in, IBA (22):
- Golga7 (golgin A7)
- Golga7b (golgin A7 family, member B)
- LOC102553980 (ankyrin repeat domain-containing protein 13C-like)
- Naca (nascent polypeptide associated complex subunit alpha)
- Rabggtb (Rab geranylgeranyltransferase subunit beta)
- Rtp1 (receptor (chemosensory) transporter protein 1)
- Rtp2 (receptor (chemosensory) transporter protein 2)
- Vps37b (VPS37B subunit of ESCRT-I)
- Vps37c (VPS37C subunit of ESCRT-I)
- Vps37d (VPS37D subunit of ESCRT-I)
- Zdhhc1 (zDHHC palmitoyltransferase 1)
- Zdhhc12 (zDHHC palmitoyltransferase 12)
- Zdhhc15 (zDHHC palmitoyltransferase 15)
- Zdhhc18 (zDHHC palmitoyltransferase 18)
- Zdhhc2 (zDHHC palmitoyltransferase 2)
- Zdhhc22 (zDHHC palmitoyltransferase 22)
- Zdhhc23 (zDHHC palmitoyltransferase 23)
- Zdhhc24 (zDHHC palmitoyltransferase 24)
- Zdhhc25 (zinc finger, DHHC-type containing 25)
- Zdhhc3 (zDHHC palmitoyltransferase 3)
- Zdhhc4 (zDHHC palmitoyltransferase 4)
- Zdhhc7 (zDHHC palmitoyltransferase 7)

Further genes annotated to more specific terms (36):
- Arl6ip1 (ARL6 interacting reticulophagy regulator 1)
- Bag6 (BAG cochaperone 6)
- Chmp4b (charged multivesicular body protein 4B)
- ENSRNOG00000066262
- Get1 (guided entry of tail-anchored proteins factor 1)
- Get4 (guided entry of tail-anchored proteins factor 4)
- Glp1r (glucagon-like peptide 1 receptor)
- Hspa5 (heat shock protein family A (Hsp70) member 5)
- LOC120099767 (signal recognition particle subunit SRP72-like)
- Macf1 (microtubule-actin crosslinking factor 1)
- Metazoa_SRP
- Rn7sl1 (RNA component of signal recognition particle 7SL1)
- Sec61a1 (SEC61 translocon subunit alpha 1)
- Sec61a2 (SEC61 translocon subunit alpha 2)
- Sec61b (SEC61 translocon subunit beta)
- Sec61g (Sec61 translocon subunit gamma)
- Sec61gl2 (Sec61 translocon subunit gamma like 2)
- Sec61gl4 (SEC61 translocon subunit gamma like 4)
- Sec62 (SEC62 preprotein translocation factor)
- Sec63 (SEC63 protein translocation regulator)
- Sgta (small glutamine rich tetratricopeptide repeat co-chaperone alpha)
- Sgtb (small glutamine rich tetratricopeptide repeat co-chaperone beta)
- Srp14 (signal recognition particle 14)
- Srp14l1 (signal recognition particle 14 like 1)
- Srp19 (signal recognition particle 19)
- Srp54a (signal recognition particle 54A)
- Srp68 (signal recognition particle 68)
- Srp72 (signal recognition particle 72)
- Srp9 (signal recognition particle 9)
- Srpra (SRP receptor subunit alpha)
- Ssr3 (signal sequence receptor subunit 3)
- Tram1 (translocation associated membrane protein 1)
- Tram1l1 (translocation associated membrane protein 1-like 1)
- Tram2 (translocation associated membrane protein 2)
- Ubl4a (ubiquitin-like 4A)
- Zfand2b (zinc finger AN1-type containing 2B)
